Organism: Rattus norvegicus
Source: Rat Genome Database disease ontology annotations
Evidence codes: ISO sequence orthology

Genes annotated directly (1):
- Kmt2b (lysine methyltransferase 2B): ISO from OMIM; ISO from ClinVar PMID:25741868

Disease: autosomal dominant intellectual developmental disorder 68
An autosomal dominant intellectual developmental disorder characterized by developmental delay/intellectual disability, primary autosomal recessive microcephaly, poor growth, feeding difficulties, and dysmorphic features that has material basis in heterozygous mutation in the KMT2B gene on chromosome 19q13.
Identifier: DOID:0061041
Synonyms: autosomal dominant mental retardation 68; MRD68
Parent terms: is a autosomal dominant intellectual developmental disorder
